Organism: Homo sapiens
Source: Enrichr library PFOCR Pathways 2023
Set type: genes read from a pathway figure of a published paper
Resource: https://pfocr.wikipathways.org/

Genes (13):
MST1 BIRC2 AREG CCN2 BIRC7 BIRC5 NAIP TF MCL1 CCN1 TRF NAIP2 LATS1

Gene list: PMC5295433 F8
Study: PMC5295433
